GO term: fatty acid beta-oxidation
Species: Nakaseomyces glabratus CBS 138
Database: Gene Ontology annotations
Description: A fatty acid oxidation process that results in the complete oxidation of a long-chain fatty acid. Fatty acid beta-oxidation begins with the addition of coenzyme A to a fatty acid, and occurs by successive cycles of reactions during each of which the fatty acid is shortened by a two-carbon fragment removed as acetyl coenzyme A; the cycle continues until only two or three carbons remain (as acetyl-CoA or propionyl-CoA respectively).
Identifier: GO:0006635
Parent terms: is a fatty acid catabolic process; is a fatty acid oxidation
Aspect: biological process
Evidence codes: IEA electronic annotation; ISO sequence orthology

Genes annotated directly (2):
- CAGL0A03740g: acts upstream of or within, IEA
- PEX5 (Pex5p): acts upstream of or within, ISO PMID:16978390
